Organism: Homo sapiens
Source: TFLink, small- and large-scale evidence (part 1 of 2)

Targets (5870):
SPOP, CBR3, RIOK1, ZNF350, SRFBP1, NRG2, LARS2, SF3B6, RAB3C, MOSPD3, BBIP1, ZNF589, ADGRE5, FGF12, S100A4, EIF3J, RNF31, HMGB1, PHTF2, PDE6D, ZDHHC14, RNF43, PYGM, TBC1D31, NTHL1,
TRIM27, CLCN6, USP9X, MICU1, TOP3A, VEGFA, CLSTN2, ILK, INPP5A, HINT2, SYNM, EHHADH, CXorf58, ZNF30, APLN, KIF18B, ARNT, RNF130, CD276, DYNC1I2, RTN4RL1, TMEM87A, LYPLA2, SCARB2, APOE,
RSPH14, SMCO4, LOC441493, MRPL46, ACOT11, RUBCN, RPL13, CNTRL, TNFRSF21, FLOT1, CAMK4, APCDD1, PIGV, ADNP, VAV2, E2F7, DOCK6, TESK2, ORAI1, NEIL1, MARCHF8, PIGW, GRAMD1B, UBE4B, TMEM91,
LRRC27, ANKRD18B, RPL10A, DRAM1, TRIM59, WSB1, TSEN15, MTX2, RPS16, RXFP4, RBM45, PPP5C, SLX4IP, DBN1, GRHL3, HBP1, POLD2, IQCF3, GLS, CYP19A1, FBXO32, USP8, NDUFA6, RNFT1, RPS7,
HSPE1, THOC1, ITGB3BP, THAP8, CSNK2B, ZNF133, NFU1, PIEZO2, SLC5A6, RNF19B, TNFAIP2, SWSAP1, CCDC32, PSMB8, PPM1F, TRAFD1, MYORG, TIAL1, MFNG, PFN2, C2CD5, NDUFS3, LRP10, FEM1C, IFIT2,
RAC1, AKAP12, HMOX2, IGHMBP2, NAV2, MAPK3, TMEM255A, AGPAT1, HNRNPLL, SH3KBP1, TFG, PSMC4, ADSL, GNAO1, HDHD5, RPS14, CYB5R1, NUP42, JOSD1, GTF2H3, FXYD2, TERF2, TMEM141, STMN3, MCF2L,
ABCC8, NPPB, CHMP4B, SLC39A7, CCDC59, MCEE, FANCG, DAXX, RBM14, CRYBG1, PIP4K2C, ATP2B4, MEX3A, HACL2, COX20, SPRTN, NUP43, RAB23, TIGD6, LTB4R2, MRPS17, GARRE1, SYCE3, CENPA, FBXW7,
PCOLCE, SREBF2, CCDC14, PRMT2IP, ANAPC2, BAZ2A, IFT20, NLGN3, SKIC8, BNIP2, STX11, MNAT1, UBALD2, PRNP, MYH9, EFCAB5, PRKAG2, NCAPG2, MKKS, GPD1, EIF3D, TJP3, DET1, TUT7, ZFP69,
EGR3, GLI1, ACP2, KDM4A, C4orf46, FAM209A, CILK1, PLXNA4, C11orf68, B4GALNT1, ITPRID2, SLF2, DIP2C, ACOT13, HPS6, DNASE2, ELL2, OSBPL1A, CRELD1, SMIM14, TIAM2, RAB39B, CENPU, IFT27, SMG6,
ZNF875, SMARCC2, PITPNA, TMTC3, SLC35C1, SLC39A3, TMEM101, NCOA3, RECK, RPS19BP1, TALDO1, MEIS2, CLEC2D, TRADD, TNPO1, CHIT1, SLCO2B1, SNU13, FDXACB1, PLEKHM1, LMBR1, DTNA, DPYSL3, CENPS, TXNL1,
SLC49A4, TM2D1, TMEM95, CRY2, TLX1, DGAT1, MDM4, DMRTA2, GNPNAT1, CCNT1, CNBD2, ETFDH, CDK7, SMIM26, GFI1, ZFP30, SIX4, HSH2D, MAP3K13, TMEM237, TOMM6, ADCY3, OTUD6B, TBC1D5, CHD8,
YARS1, COMMD6, CFAP410, IDH1, SIRT4, NR3C2, TMA16, CALM3, CSNK1G2, RNF167, ARHGAP24, NUP88, TYSND1, ZNF75A, NSUN4, PRSS16, RAPH1, IRF3, PDK2, SRP9, EEF1E1, LIX1L, BCCIP, BBS4, PPIE,
NDRG4, SLC27A1, HLF, LRRC7, ZSCAN23, RARS1, VSIG10, NCAM1, BAIAP3, GFPT1, UPP2, IZUMO4, TUBA1A, ACVR1, ZGPAT, TMC4, FAAP24, WDR82, CAND2, CRACD, SUOX, PLEKHG1, NFATC4, DNAJC2, GK5,
CSNK1G1, OXTR, VPS9D1, COX7A2L, NELFCD, RHOT2, ABCG1, CHPT1, ELF2, LGALS4, RASSF5, PIP4P2, TRIM21, FDFT1, ODAD1, TRIM56, SPIRE2, POC1B-GALNT4, DNAH14, NEXN, PRPF3, STAT6, NEIL2, ZNF354B, JMJD7,
ZMPSTE24, BNIP1, WSCD1, ATP6V1A, TXNDC12, BHLHE40, CPOX, ERICH1, PPP1R15A, PLP2, FAM219A, CFAP96, TNIK, MRPL16, DNAJC10, ARSG, OAF, EEPD1, BBX, PRICKLE1, TCP1, DYRK1B, TACO1, HTATIP2, XKR4,
STX12, MFSD8, WRAP53, MEX3C, HSD11B1L, IP6K2, FZD9, TTC32, SRRD, ATP6V0D1, DYNLT2, OCRL, TOX4, ADAMTS10, RUFY4, CIB1, NIM1K, DTNB, SNX2, ZNF391, ARF1, MTMR3, ARHGEF17, NFKBIB, SRP68,
ZNF593, FXYD6, DYNLL1, STK11, NOL4, AKT3, TNS1, CCNJL, ADAM9, FLAD1, ARID5B, CPNE2, ZNF155, CYP2R1, RER1, COL19A1, KDM8, TRAK1, GSTP1, FRS3, CEP44, EEF2K, FZR1, KLHL23, EIF2D,
PLS1, CLSPN, RALB, PHKG1, TRPV3, KRTCAP2, PPM1H, PITPNB, WARS1, RPL5, LUC7L2, XKR9, ZNF563, CENPQ, SH2B1, RNF145, MINPP1, SERTAD4, UIMC1, CDC25A, GLRX3, HERPUD1, RBM12, OSBPL11, SLPI,
PDSS2, NME2, GLO1, COL4A6, LMNA, IKZF2, TANGO6, ULK4, NOXO1, PEA15, PDZRN3, CCM2L, PAX9, CDK8, CERS5, C1orf35, DCAF13, HIBADH, ANO8, PGAP2, TRAIP, NSMCE4A, TBC1D9, ESCO2, KEAP1,
G6PC3, NPR3, ZCCHC2, DLG1, FAM187A, KCP, SRSF7, LMF1, ANO5, KLHL32, ACSS2, PLAC8, RNF144B, LCOR, INTS12, EFTUD2, NEK1, ARHGAP45, TAS1R1, LRTOMT, MAP2K1, KRT75, ADORA1, CSK, EME2,
GEMIN6, SLC39A13, TMEM116, CAB39L, GREP1, MAP2K3, ARHGEF10, PLEKHO1, OSGEPL1, TAF6L, CELF2, CELF6, FAU, IDH2, TRDMT1, QTRT1, VPS4A, MRPL55, MPI, SLFN12, ZCRB1, MLEC, ARVCF, CDCA5, ILF2,
SLC25A40, TNRC6B, CALM2, SIN3A, COG2, SMIM13, VARS2, MON1A, FGF13, CDC37, NID2, EML2, MED25, THUMPD1, SMUG1, SRP54, SLC25A27, LEPROT, ATP2C1, NPAS1, SLC35A4, HNRNPA0, TAP1, BECN1, MRPS31,
PRDM4, ZNF594, AMDHD2, NOSIP, OSER1, HOOK2, TAB3, RIMS1, CENPF, ZBTB14, ATAT1, CARHSP1, CPVL, ICE1, DNAAF3, EPS8L1, SPACA6, DDX50, GNG4, VRK2, FBXO21, HADH, RMP64, CD53, CPSF1,
ZNF740, PI4K2A, GNAI2, PPP2R1A, TRAC, DBF4, TAFA2, ARRDC2, SLFN13, FBXO46, ANAPC5, PFKL, NOPCHAP1, QTGAL, AP2B1, TSNAX, LRRC58, UAP1, SRSF3, FBXL4, SDHAF3, PBX1, KCTD6, CRYZ, ARHGEF37,
SLC39A14, GDPGP1, CDCA8, P2RX4, IFT122, EIF4E1B, TRIP12, PPP1R11, VSIR, KLF7, GSTO1, FOSL1, KCNK1, ZNF585A, CCDC174, SPAG16, EHBP1, MKRN1, BRPF1, MDH1B, NCOA2, MCM7, RRM2B, CUL9, ANKRD46,
ZNF768, SULT2B1, BCL2L12, KAT7, ZFP69B, IDH3B, MGAT4C, ZNF227, FBXO36, TSPAN1, VSIG8, GLIPR1L1, CCNG2, CIRBP, DLC1, KIRREL2, SOD2, ECPAS, DAZAP1, JRK, PHF13, GALNT3, KIAA0319L, GEMIN5, MRPL30,
HOXB5, PHAX, CAPN2, DZIP1L, NME9, DCAF8, INO80, VAT1L, LTV1, ITIH4, ANP32E, DPP3, METTL21A, IFNGR1, ARL4D, ALDH5A1, APBB3, MRPS10, BRD8, WDR26, TSPAN12, IGFL4, PSORS1C1, GCFC2, NRBF2,
CCDC163, ZNF274, GIPC2, TRIM69, CCL28, SEMA4B, RGL1, KIF3B, NET1, STXBP5, PTGES3, APOLD1, SNCB, DLG5, MSL2, DOC2A, ERMAP, OMA1, KIFC1, SPAG5, DENND4A, TUNAR, ARHGEF3, RBSN, IQCC,
HSP90AB1, MAPK9, ELL3, CPE, ANKRD13C, PTGR3, GLI2, LRWD1, TMEM82, FOXJ3, BIVM, XPNPEP3, XKR6, ZNF107, ELF1, ATP10D, PCBP2, AKIP1, ASS1, COL7A1, CYTH2, RRP15, HLTF, ING2, CWC25,
NEURL2, RNF123, COL4A3, EHMT2, C19orf44, ELP1, TRIM37, NDFIP1, RPL6, HIF1A, ODC1, CSAD, SNX27, CPNE7, ZNF497, SEMA3E, MYL6B, RAB40B, SLC38A4, PECR, FGF1, DNAI7, TMEM145, KLHDC8B, CDK2,
WASHC2A, ACSL6, RDH10, TTC21B, C14orf93, P3H3, EPG5, FUCA1, MAPK8IP3, AXIN2, UBE2O, MIB2, APOBEC3C, HEXA, AKTIP, IL11RA, IGLV3-32, FNDC3A, MYPOP, CDC16, HEMK1, OSBP2, PHKA2, TPD52L1, ATG16L1,
CBX1, HNRNPA1, ZNF800, RERG, NUDT18, CCT8, SEC22B, CLDN4, CDC42SE1, FUBP1, PDF, ZNF823, FKBP3, ZNF749, RAD9B, MAP9, FAM151B, PAFAH1B3, PCBD2, WHAMM, KCNJ8, GATAD2B, MPZL1, ETFRF1, INTS10,
NUMA1, CCNDBP1, DPM1, MFAP1, PLAT, VDR, DHX38, GSPT1, ADGB, ZNF136, CALHM2, PARL, ZNF160, ZNF260, DENND1B, BSX, ABRACL, CUL2, CCNL1, STEAP2, NKIRAS2, SNX15, TNNC2, CCDC69, SCFD1,
RNF11, TBPL1, SETDB1, ELOVL2, RNF183, ZFAND2A, PUM1, GABPB2, RAB31, GOLGB1, PCDHGA11, FSD1L, ZFR, KPNA6, AKNA, RAI14, PTCD1, PLK1, AGAP2, ANKRD13C-DT, GDF15, PLEKHA8, YWHAH, SYCE2, PLBD2,
ZNF599, USHBP1, PPP1R35, PML, CABIN1, BTBD10, SKA2, TUBGCP4, OGT, CD59, ANAPC4, TANC1, PRSS12, TMEM208, ALG8, PANK4, DNMT1, EXOC4, CNNM2, ZSCAN31, CCDC33, CUEDC2, TNRC6A, MTIF2, ARAP2,
PCDH12, ADAM15, STK38L, ANXA11, GPX1, ANKS1B, CAAP1, CARNMT1, ZCCHC17, SLC12A2, BRWD3, C1orf52, NCEH1, COG3, COG1, MPPE1, KRT13, PRR19, UCHL3, STIM1, CCNYL1, HS3ST3A1, BMPR1A, SLC12A7, NRM,
FBXL5, PRKN, MAP3K7, ACADVL, KDM5C, TMEM50A, DHRS13, RNMT, CLCN7, NLE1, ASPSCR1, PNPLA7, TLCD5, MAP3K12, SLC43A1, MICB, TMED1, DDAH1, SHTN1, PELO, TMEM130, FUT1, PISD, SIPA1L1, B3GNT4,
PRKD2, TMEM62, DNAH6, ERI2, JUND, WASF1, FBXO3, DYNC1I1, CFAP161, AIDA, FKBP8, CYCS, VARS1, WNT9B, ADCK1, TBXT, TM2D3, BSCL2, MISP, RCOR3, RAB5C, AP2S1, SLC6A6, IKZF4, CSRNP2,
TBC1D8B, CHN2, G0S2, GUK1, ZBTB35, ZNF286A, MYL5, LEMD2, RRAGC, SETMAR, HSPA9, KCNJ11, CLMN, GAL3ST4, ADAT2, CREBBP, MARCHF1, UBA2, MED18, LRBA, TEF, EMX2, NCDN, SNRPD3, CD37,
RASSF6, ZNF429, RAB33B, SYF2, TRUB1, PMM1, NOL4L, FBXO27, FITM2, CNTROB, HHATL, EYA3, PTEN, THOC3, SMG8, PIGM, GOLIM4, PTBP1, OBSCN-AS1, SNAP47, ABHD16A, PIKFYVE, TMEM59, PHF11, USP31,
ZNF585B, YPEL5, FANK1, MAN2A1, TOLLIP, SLC16A13, SNRPB2, MYO5C, SERTAD3, GALNTL5, PIERCE2, EXOC1, SMC3, TTBK2, MINDY2, DDX24, C1QL4, KAT6A, BANF1, TIPRL, NFIC, DZIP3, NFKBIL1, CDK16, DEDD,
ANO4, RNF24, SAMD11, SEC24C, B9D1, DNAJC11, SEC23IP, ALG9, CCSER2, ZNF625-ZNF20, TAF5, ZSWIM2, DHX9, ANTKMT, TSEN54, CHD7, C19orf38, BACH2, TBX18, ZSCAN30, ZNF493, OAT, PIGL, CFAP20, RO60,
LONRF1, ZBTB45, RND2, TOMM5, CEMIP2, INTS2, MTHFR, BIN1, COA1, GLI3, LRRC57, ALG10, STEEP1, PPIH, SEMA3B, LIMS1, RGS12, PBDC1, GPR146, RSRP1, OSGIN2, CLK2, WDR47, GDF5, GRB14,
IL17RB, PGAP4, KCND2, SECISBP2, SREBF1, REEP3, NFX1, RAB30, WDR7, IFFO1, ZNF772, TIMM17B, FRMD4B, CCDC88C, MLST8, NIF3L1, NME4, C4orf51, COX7B, TPI1, SIRAL2, PSMD9, CCNI, PRSS36, SHBG,
CDH23, CCT3, TPPP3, PPP6R1, CARS2, CD63, GARNL3, DAB2IP, VAMP2, RPS13, CAMK2G, IL21R, CAPN14, SESN3, SRSF5, NOL9, TMEM242, TTLL7, EID1, RANBP3, RAD51C, ARL6, ACTR1A, PSMB10, LAMA3,
SPATA13, LIMD2, SERPINB6, JARID2, ARF3, PPFIBP2, NAPG, TUSC2, HSPA4, PPP1R12C, RELCH, MTHFD2L, CCNL2, FAM149A, DCHS2, MFSD11, COP1, TCTN3, NDST4, TGM2, WDR25, NFYB, PALMD, FOSL2, DMRTA1,
ATP8A1, ABCA4, LCA5, ANKRD27, RBM4B, PEX10, C19orf81, LRRTM2, MED29, CPSF4, YOD1, MISP3, FUT8, TMEM132A, ANXA9, NGRN, LPP, NUDT2, DNPEP, MAD2L1BP, RASD1, ZFP90, GTPBP1, ZNF829, SKIC2,
MATCAP1, OBI1, RELT, GAS2, GATA6, AGL, TJP1, APOBEC3H, GTPBP3, EFCAB14, SMG5, PPP2R1B, CSTF1, MIIP, TNNI3K, MAK, TNC, TTC3, HCFC1R1, FBXL18, TMEM205, MLX, TTC5, COL20A1, THSD4,
MT2A, DCUN1D5, FAM227B, CNP, THAP4, TOMM40, ZNF607, PNP, HERPUD2, HMGCR, PDXDC1, DEDD2, PLA2G4B, TBC1D4, SSBP2, MIF4GD, POLR2J3, RABIF, FKBP1A, NDUFA10, EHBP1L1, TLCD3B, PNRC2, STAT1, TAFAZZIN,
MRPS35, UPRT, S1PR2, NUMBL, CCDC50, WDR62, AFMID, DCTN4, TTLL6, ARMC3, DSTN, REEP6, SLC25A22, CPEB3, POLR1E, ATP6V1G2-DDX39B, PSMD11, MIPOL1, NADK2, NLGN2, CREM, FGF11, DDIAS, NDUFAF5, MAP1S,
TRIB3, MGRN1, GFI1B, KPNA2, FMO4, MPZ, ASB3, ALDH16A1, ANKRD10, MYO1D, TCERG1, SDHAF1, NUBPL, VAMP1, HYAL3, ZYG11A, NKPD1, CCNC, S100A1, CALM1, NCK1, PSPH, ZBTB25, FBXO7, GNAI3,
VASH1, GK, LHX4, MLH1, PQBP1, SEMA3C, HOXD11, BAALC, UST, CROCC2, TNFRSF10B, AMH, SDCCAG8, ABHD6, ZNF500, TEX46, UBFD1, SYCP2L, PSMB9, KIF20A, DHDDS, ZSWIM4, AFG3L2, WDFY3, DHX33,
RHOC, TWIST1, XTBD1, KCNJ6, KMT2B, MSI2, NDC1, SLC2A1, IFRD1, CARMIL3, ADAMTS20, STT3B, C19orf12, CPLANE2, SEPSECS, ZNF624, SZRD1, CDKL3, PDLIM5, KCNJ2, NXN, MATN2, ST3GAL6, CFAP206, ITPK1,
PLD1, OCIAD2, TMCO6, BRK1, AAAS, ZSWIM8, LCP2, FBXW9, ZNF233, PDCD11, ID4, BAZ2B, KCNK5, PER1, HILPDA, POLR2C, MARCHF3, PCGF2, MTUS1, UBXN4, TENM3, TM9SF1, DCBLD2, OXSR1, BCL2L13,
ATAD1, SLC25A23, MRPS16, PAPSS2, FAM181B, MTHFD1L, SNX14, NFYA, NR1H3, KDM2A, C1orf159, ABCC3, C17orf100, G2E3, GPRASP3, CLNS1A, KLHL3, TES, ZNF587B, CRKL, SHB, COL2A1, CLPTM1, CALCOCO1, MAN1C1,
RPS8, UBP1, RAF1, RPS26, DENND4C, PRELID3A, PHF14, MTR, ATP1A3, KBTBD4, DUSP1, SEC14L2, POC1B, GPR158, B3GALT6, ZNF365, SNAP91, PRKCQ, ANTXR2, WWP2, ATP2B1, SMIM10L1, NOP16, DAD1, MAMSTR,
COQ5, SLC44A4, PKD1, PVALB, ERI3, FARP1, HSPA1B, RABGGTA, BEGAIN, MFSD1, STX4, CNPY2, CLSTN3, LAYN, KYAT1, E4F1, NEURL4, TM9SF2, RPN2, DDX54, FIS1, HTR2A, GPR17, PIAS1, IL20,
DDX1, MYO15B, EMD, CLNK, KMT2E, SH2D5, GIPC1, TMEM209, ANO10, TSPAN4, GPR107, ZNF182, ANKRD6, TUBA1C, GPC6, ZNF708, SUCLA2, RNF41, INAFM1, PORCN, TXNL4B, RUFY3, RB1, TARBP2, PSEN1,
PRCP, DHRS7, TRMT10C, REEP4, ARHGAP15, SLC25A20, CCNG1, ATF3, RGL2, TRPV6, LAMC1, CORO7, CYB5R3, WDR11, TRIM29, JADE2, NBPF11, USP37, ADISSP, UQCRQ, NPC1, RUSC1, RNPEP, CHMP4A, ELF3,
NRP1, CALU, IMP3, TMEM256, RAB4A, TMEM44, CHML, KIF1A, MORN1, RILP, ADPGK, CIMAP3, GABARAPL1, SLC35B1, ITGA9, VMP1, CPLANE1, ENO1, WDR37, ZNF212, PACSIN2, UBR4, UAP1L1, CRTC2, SECISBP2L,
TBCD, ZNF207, CFAP276, CRK, TC2N, TDP2, BLVRB, ZFAT, AJUBA, PRC1, SHISA5, HACD3, CIDEB, WDR70, FBXL13, E2F6, SUMF2, ZNF229, CLDN7, CCPG1, PUS10, BROX, B3GNT8, GNG12, XPNPEP1,
NPPC, SMIM8, NFATC2IP, LZTFL1, ADAM11, TSC2, GPR39, WDR33, HLA-DQA1, LMX1B, SLC3A2, FKSG49, PPP2R5B, ARAP1, NDUFC2, CREB5, ZNF324B, LCN15, ZDHHC8, CYP1A1, MPHOSPH10, ZNF250, LRRC8A, TMEM184A, BAIAP2,
BSDC1, EXO5, MPG, LTBP4, KLHL17, FRMD6, FBXO8, NXF1, WIPF2, CD55, RPS6KL1, ZNF284, TRAPPC4, LNPEP, MMUT, RWDD1, BARHL2, NAGPA, GPRC5C, SLC25A24, LMNB1, CEP76, CCDC117, GNB1L, NFIB,
ITPKA, MIPEP, ENDOG, BMPR1B, MRPS34, FBXL9P, DLD, CAMSAP3, CCDC184, PRRT2, ASNS, SLC33A1, PIP5K1A, CDK18, FRMD5, RANBP1, TMEM69, TRPV2, INPP5B, CTBP2, EPS8, RABAC1, SZT2, RETREG3, TRIM2,
TMEM41A, TM9SF4, ANXA2R, STARD7, OTX1, TCP11L2, ALG1L1P, UBE2J1, NKX2-1, NABP2, RALGAPA1, MRPL28, IL5, CAPRIN1, PCYT1A, PURG, GSG1L, VSNL1, TIMM10B, KNL1, SF1, ATP5F1A, DDX18, ZNF689, HEATR5A,
SELENOF, TMEM200C, DMXL1, RBM25, UBE2Z, IL4R, EXOSC6, PTPN1, ZNF843, SOD1, TYW3, LSM12, PLEKHJ1, MYO18A, SRRM2, AQR, UNKL, RGS3, CCDC159, RPL26L1, SENP1, MPP2, LRRC1, SAXO5, KLHDC8A,
SLC25A18, DHRS3, ARHGEF12, UBE2D2, TEX264, EIF2B5, ZNF442, HINT3, TIFA, MCM9, ZNF184, RASSF2, ZER1, ABCD3, MAST3, PLCB4, SH3GL3, SGO1, SPATA1, FRAT1, HSPE1-MOB4, ORC3, ARL2, KANSL2, MED24,
SBNO1, HSPD1, TRAPPC14, CRYBG3, ELAPOR1, JAKMIP2, N4BP2L2, CALCRL, NKX3-2, RANBP10, TMED5, ZC3H11A, NR4A2, MEFV, PIERCE1, TCF4, SNRPD1, TNFRSF14, CD99, KCNK7, CTTN, USP32, ZNF217, ZBTB40, ARHGEF2,
ATP6V1G2, PAQR4, PAFAH1B1, EIF2B3, POLR2A, ZNF581, PARP6, ABHD18, PTCH2, COMT, C12orf43, SLC8A2, ZNF675, ARB2A, PLXDC1, ZNF230, MUC1, DHX36, TTC19, SPEG, IFTAP, CHDH, SLC16A3, VWDE, CTH,
NSL1, CRLF3, NDEL1, MAN2B1, FMR1, ANG, RDH13, GPN1, TEX38, HTR5A, HECTD2, POLR1H, ARPP19, FAM220A, MISFA, CDC45, MRPS28, COTL1, TELO2, RPL38, DEPDC1B, PSG4, CCDC157, CFAP251, BCAR3,
PPIB, ECD, METTL2A, CFAP144, UMPS, CTNNB1, PTP4A1, CEP170, MYCBP2, ADCY9, PCMT1, SYTL3, UPF3A, HMGXB4, CZIB, STMP1, HSPA6, ZCCHC4, NDST2, WDR36, SPACA9, ANKRD40, ZUP1, WDR45, SAC3D1,
TBX21, UQCC1, NDUFB3, ABHD11, NFKB2, SPRY2, SLC9A6, RBFA, POMP, UCK2, RAB3D, TFB1M, KIAA0319, SH2D3C, ROBO2, IFT57, OPN3, RGS7, COA3, NUS1, NAA50, RBM27, FIRRM, STX16-NPEPL1, ZSWIM7,
SLC25A10, TTC39B, CFLAR, SRSF9, MRPL41, EPHX1, KIF6, RRP36, LSM11, VAMP4, CCDC191, IK, USP35, CEP120, MLNR, SYNJ1, TFE3, ABI2, STIP1, EFCAB7, TUFM, CLMP, VDAC2, AKAP1, SNRPB,
ZNF318, NEK2, RNF14, ISG20, H2BC15, ENTPD6, CDK5RAP3, CEBPA, RASA3, ZNF326, WDR81, ATXN1, ATP5F1B, YAE1, TEX28, MEPCE, UBE2Q1, CAMK1, KCNAB2, FKBPL, ELSPBP1, ANKRA2, ZBTB7A, LRIG3, EIF1AX,
KIF2C, GNAS, PPA1, CCDC9, MYLIP, WDFY2, TOR1A, CISD2, CYB5D1, VIRMA, MGAT4B, ATG10, KIF21A, RPS17, NUDT17, CHCHD4, CIP2A, EIF3H, HCN3, GAMT, CD68, INTS9, HIRIP3, CBFA2T2, PHLDB1,
RNF44, ARL6IP5, SUPT3H, ZNF416, FOXM1, FAM149B1, MKNK2, H3-3A, LMBRD2, ARID1A, TOM1L1, DUS3L, PPP1R13B, KIAA1143, IFT140, PLPBP, TSEN2, IFT38, LGR5, CASC3, PFDN4, GSX1, TRAPPC8, MDM2, ZNF552,
FGGY, LRRC14, CSNK1D, RTL9, BTF3, CENPK, HYCC1, KAT8, TTC7A, ZNF555, OCEL1, BRAT1, FMNL1, SLC30A5, FAM219B, RNF220, DUSP11, RABL6, MRPS15, QTRT2, TMED2, ZNF174, FOXA1, ATOSA, DYNC2I2,
HSPBAP1, ZC3HC1, PTRH2, SLC2A11, SLC24A1, SOCS5, ZC3H18, ZNF808, POFUT3, ITGA7, TXNIP, SCAF8, PITPNM2, UCKL1, BTBD7, FASN, ST7, TCF12, SLC50A1, EIF4ENIF1, ECI1, EFNA3, FHIP1A, NPM1, PRKDC,
ENKUR, ATG9A, TBCK, ZFPL1, CDC73, TGM7, PLPP7, EP400P1, SCNN1A, ZNF507, PCSK4, SQSTM1, MGST2, ARHGAP33, EPS8L2, IST1, PRMT1, PRCC, ERICH6, SEMA7A, ZNF568, RASGEF1B, PTBP2, NIPSNAP1, CFAP298,
REPS1, NUCB2, MUS81, SLFN5, TENT5B, ANKRD7, SLC60A1, PRDM8, DMAP1, SVBP, AXL, RASGRF2, EMC4, IL6R, HDGF, SLC25A32, SAV1, BRINP2, IMPACT, GPT2, GON7, ELMOD2, ACSL3, DUSP8, CABP1,
JAM3, SLC29A2, JADE1, GNE, SPART, UBE2F, RAB7A, DTWD1, RNASEH2C, SBF2, HMGA1, C12orf76, ZNF566, NEFL, PRKCI, LDLRAD3, WDR41, CACYBP, PEX39, KPNA3, ZNF382, INTS4, SYDE2, GPALPP1, ETV2,
ACOT1, DNM3, MFN2, MFSD6, SPAG1, EIF4H, MST1, RPS6KA2, RAB32, DNAJC25-GNG10, TTLL13, SLC61A1, HSPH1, DCTPP1, NUDT21, DSG2, S1PR1, TAOK1, ZZEF1, CCDC134, NME5, TK2, SLC35A2, SLC4A11, RALGDS,
RNF5, BRIX1, DECR2, SACK1A, TSSK6, FRRS1, CLDN23, TP73, MTG2, AGFG2, SAT2, CEP83, GRPEL1, NR6A1, TNKS, UBE2B, WDR59, WDR31, TECPR2, ZNF780A, RSL24D1, RAG1, WSB2, TOP1MT, GPR20,
FBXO4, EZH1, U2AF2, NAPEPLD, ATG4C, FDX1, FLRT3, CAPN12, HSF2BP, RBM8A, TST, MAD2L1, ZNF628, ABCB9, ADO, MRI1, FZD8, MAP2K5, STX8, DIAPH1, CES3, SLC41A2, ARMC2, POLD3, SLMAP,
FLVCR2, TRAF6, PHF3, DFFB, PALLD, PIN1, CPEB2, ZNF283, LMNTD1, ATIC, PMP22, FBXO24, HPRT1, SMARCA5, NDUFS7, TPRKB, PEF1, GAS2L3, CA13, EPC1, HLA-DMA, ZNF395, NAALADL2, GUCD1, ASF1A,
ZNF335, ARHGAP22, NFIA, PMPCA, RNF141, IQSEC1, USP48, FAM53B, ASXL1, PLK3, MB21D2, TIPE1, NAT1, FAM133B, ZNF37A, CENPH, ZNF444, PIGC, COMMD4, TASOR, WDSUB1, RPL26, CUX1, NRP2, RRN3,
MEX3B, ERMARD, PHF24, NMT1, NDRG2, ZNF564, ZNF831, CCSAP, ROMO1, BAG6, APBB2, EPRS1, PIGK, CNOT9, MOB4, P4HB, RCAN2, PRPSAP2, TMCC2, RBIS, MAPK4, TRIM52, ZNF354A, HPS4, ING3,
GPR180, SLC11A2, TMC7, WDR55, KBTBD8, TMTC1, HLA-G, KAZN, ATN1, RNF13, ZNF286B, PROSER3, ATP11A, WTAP, EIF4B, COPRS, COPS9, ZNF764, CCDC12, ZNF616, IFT56, DIRAS2, DCTN1, DNAJB4, ERCC3,
CMTM3, UBXN1, REXO4, ZNF280C, NFS1, CWC27, LMNB2, TIPIN, GABBR1, UBE3D, PTK2, THTPA, SNRNP70, INTS5, C20orf141, ENPP4, FRA10AC1, SNRPF, SFXN3, TIGD3, ARHGAP1, PRIM2, HEXIM2, SLC4A7, SSBP1,
CTNNBL1, COPS2, ABL1, TNS2, ZBED6, STAT4, ATF7, MSH4, NUF2, HOXC10, DRAP1, CCNA2, EEF1A2, LDAF1, ATP5MF-PTCD1, CCDC192, UBOX5, FAM8A1, TMEM35B, ANO3, ARMC1, HELZ, MRPL57, DERL3, CAPS,
ITGAX, AQP4, GINS1, CYP3A5, BFSP1, WDR87, COX6A1, SESN1, GPAM, HSPA13, MAST4, S100PBP, PCM1, ZNF653, CYFIP2, SFRP5, CRYBG2, KLK2, RNASEH1, INO80B-WBP1, SEPTIN9, RBBP9, CSTF3, PGBD3, TUBA4A,
VPS35L, SLC25A45, G3BP2, GPANK1, STMND1, TM2D2, FOXRED2, CILP, TDRD9, CRTAP, RBFOX2, USP44, PCK1, SSTR5, PIK3C2A, SH3BGR, AARSD1, C6orf120, SRPK3, MIDEAS, IL17RC, EBPL, SLC2A4, UNC79, KRT7,
CPSF2, CEP112, FKBP14, PRMT3, HEATR1, PHB1, PCTP, CHCT1, CCIN, SARM1, PTPRE, CLK3, UBE2S, SDHB, SMOC1, LETM2, SLC16A11, UBE2D3, YJU2, MYLK3, WNT10B, DLG3, PRICKLE4, CFAP300, DNAI1,
SLC25A16, NSG2, C12orf60, NDUFA9, EPB41L2, SHC4, KCNH4, DNAJB6, FCRLA, GNAZ, ARIH1, GET4, GRB7, LMAN2, POFUT4, SELENOM, C1QBP, ERCC6, ACACA, INCA1, PAPOLA, RHOBTB3, ZC3H6, ZSCAN32, CUL4A,
C19orf47, KCNH2, PTGFRN, PLEKHH1, GALM, SNX9, SERF2, NAA80, CEP295, HNRNPH1, MEGF8, EXD2, PEMT, MBD6, PPP2R5C, SPPL2B, FAM204A, NAA16, ZNF385A, RPS2, NUFIP1, MSTO1, MECR, PHF12, MCOLN3,
FNTB, NFE2L1, TSC22D3, PARN, TAF1B, CADPS2, MRPS14, CEP126, FAM167A, PSMB1, FBXL17, CCDC51, SACM1L, PLA2G6, ANGEL1, FHIP2B, ELP3, UBR7, ELL, ZSWIM6, ACCS, SDSL, ZNF699, NRBP2, UGT8,
UBC, PCDH7, CLIP1, NUP155, HNRNPA2B1, LYPD5, ISG20L2, B4GALT2, ING5, SH2D2A, BRPF3, INO80C, RPTOR, MEMO1, HNMT, RPL36, GPR162, FBXO38, ZBTB43, THOP1, ZBTB1, NEK3, UBALD1, ZNF34, TBCB,
COXFA4L2, EEFSEC, TMSB15A, GDF9, NEDD9, POPDC1, BHLHE41, PLSCR3, PKM, HSPB9, LMF2, RHBDF2, GRHPR, NACC1, THG1L, SMAP2, POM121L2, ZFHX4, ZFP28, HSD17B11, DRAM2, CC2D1A, TRMT13, SLC25A13, RBM4,
ALKBH7, HFM1, PIH1D2, USP14, RNF115, OTOG, CAPZA2, MXRA7, TOR1B, ABHD14A, ZNF185, WDR83, GPAT4, PKIG, HOMER2, TRAF5, SELENOK, FAM53C, SMPD3, TFAM, CFAP74, MRPS18A, GNPTAB, PDCD10, CUL3,
TIGD1, CHRM1, GTF2A1, CCDC8, NDUFB8, CNIH4, ZBTB5, GTF3C5, SASS6, ZFYVE27, CRAMP1, OSBPL2, PDS5A, ARHGAP21, LIMD1, HACD1, CARINH, DIMT1, ALS2, ATP6V0A1, REEP2, YIPF2, GAS6, RUNX1, CTR9,
ZKSCAN2, DGCR8, THNSL1, ZNF625, PPRC1, USF1, EXOSC3, SLC4A2, FAM228B, CLEC3A, EEIG1, ATXN2L, TTC39A, PPP1R37, SULT1A1, CRBN, DNASE1L1, PMM2, ENAH, SFN, FAXDC2, COQ8B, MED4, VPS39, PRMT5,
HIGD2B, HNRNPR, WWOX, CD300LG, GALE, CPNE8, CECR2, LGALS1, C10orf53, ZNF20, GLUL, NDUFC1, PRKAB1, MTERF4, SF3B5, TMEM248, SYTL2, MRPL38, LMBRD1, STMN4, AMOTL1, COMMD9, WARS2, TTC4, PEX26,
BDP1, LIN54, NDUFAF3, EHD1, AVPI1, ASPH, RASGRP4, SASH1, VAX2, GSAP, IL10RA, LENG8, C17orf75, PSMB3, MTHFD2, CAMLG, GUCA1B, TMEM181, SAMD4A, SLC35B4, SPON1, FLT3, HOXB9, WBP11, NOS2,
PHACTR3, MYSM1, ZCCHC12, CD2AP, VPS50, RPAP3, SLC9A8, DENND2B, DUS1L, TRIM46, CHN1, DAZAP2, LRRC49, PDCD7, WDR24, FABP3, PDK3, KDM3B, SH3RF2, GATAD1, GPBP1, RGS14, ZNF280D, H2AC6, RHBDF1,
PEPD, IMP4, GLIPR1L2, INHBE, ATG2A, CHFR, INHA, CCDC112, TBC1D28, SATB1, MORC3, UBE3A, ARHGAP26, BSG, TLE2, SCG5, AURKA, TRIP10, LRFN4, RHBDL1, KIF15, COPS7B, STARD5, CASP7, DYRK2,
LIFR, KAT2A, YWHAZ, PLCD3, METTL25B, TUBG2, CXCL16, RESF1, ZNF521, DPAGT1, PTPN18, PMVK, TTC38, TXNDC15, EIF1AD, ZBTB38, XPO6, C15orf62, HNRNPF, ARL4A, SH3D19, PJA2, TUT1, TAC1, SNRNP27,
POLD1, SIAH1, SMARCA2, HID1, RPS10, S100A10, FEM1A, MNT, SRGAP1, FRG1, TGFB1, RGS17, PEX11A, TLCD4, SAR1A, FUBP3, BRCA1, KLHDC10, NFKBID, ADAP2, BUD31, USP2, EFNB3, PGM2L1, ZNF3,
SH3BP2, PPFIA3, APMAP, GSR, RAB34, TTC28, RBPMS, ATP5PO, SPEF2, ESR2, CCNH, WDR48, ARHGEF40, GPR3, AGTPBP1, LAPTM4A, VAC14, POLA1, AGPAT3, SMG7, GATA4, MIF, CAMKMT, FAAP20, TBX6,
RCN1, DPCD, ANKRD17, CATSPERE, DDX56, RMDN1, NDST3, NT5DC1, SMDT1, RARA, IL17RA, CD320, CCDC18, SHLD1, RRAS2, ALG10B, ADRA1A, RHOQ, CORO6, TEP1, SSH2, ADAM10, TXLNB, YWHAE, DDHD2,
SAMD4B, SOCS2, KHDC4, DRG2, BARHL1, CCBE1, AGO1, PREB, DDX59, NMRAL1, PTK2B, RMDN3, DSCC1, PLA2G12B, LDAH, ESPL1, ADGRD1, SPECC1L, VGLL4, CIMAP1C, SP6, ZNF383, RPS4X, TPK1, FAN1,
ICAM4, LDHA, SDCBP, ZMIZ2, TRMT2A, PLD3, GPBP1L1, SUV39H1, TMEM87B, MAP3K7CL, LZTS2, TNFRSF10D, KBTBD3, CDC14A, FBRSL1, MYOM1, URM1, HS2ST1, PPOX, TMEM14C, PKD1L2, EIF3B, EPB41, DEGS1, NOP56,
KDM1A, TRIM7, KRT71, IQCE, MYO9A, SLC38A1, NUAK2, ZNF35, VEZT, BRF2, MAGED2, RBBP6, BIRC3, BAK1, COA6, ECSIT, SLC38A10, PTPN23, ATAD2, PACRG, BANP, IL23A, MKRN2OS, CYREN, TLCD4-RWDD3,
SCAMP2, CNNM3, TGS1, POLR2J, CDIPT, PRDM10, ZNF598, DDX47, HGF, GNGT1, CINP, KCTD5, DSTYK, DNAJC18, ZNF799, NEK7, TMCC3, RARS2, RNF125, SLC25A35, DYNC2H1, PSRC1, AOPEP, STX3, ZBED11,
ZNF436, MCTP2, ADK, TIMM8A, NPHP1, TEDC1, GRM3, CYP39A1, ACBD7, ERLIN1, ZNF394, SAXO1, MCTP1, AHCY, CENPW, MR1, EXOC2, CLSTN1, ANLN, CHIC2, TMEM147, TP53I13, ZNF362, TUBB3, FANCI,
DHX35, PCBP3, DPM2, MYO3A, MCM10, RAD51, PXN, PLAUR, MRGBP, ERCC4, SETD7, CARD9, EMP3, ACAP3, LONP1, ARL6IP1, RPS25, CLDND1, PSMD8, SNX21, LPCAT2, SAE1, EIF2B2, SLC36A1, TMEM201,
METAP1, ARRDC4, ZNF565, OSCP1, BCL7C, ATE1, SLX9, GPR160, TICRR, HSD3B7, JSRP1, ME1, UPK3BL1, MAPK6, KPTN, PKIB, CDK4, CCNO, DUSP3, DPY19L3, RAD18, MRO, CFL1, TGFA, PSD3,
LUZP1, RAD50, UNC13D, USP11, GPAA1, ZNF337, MYG1, AASS, YBX3, SESN2, RBM19, MAT1A, IVD, PSMD6, NEIL3, PHB2, PPARGC1B, BRSK2, SPOCK1, SSU72, SGMS1, OSBPL10, COQ2, SGMS2, PGM2,
EXOC3L4, DNAJB12, KIAA0040, ZNF783, ZNF790, TMBIM6, SCARA5, TTF2, C1orf74, MTA2, SREK1, ZNF668, FAM218A, PET117, CDKL1, APP, ISG15, SUCLG2, RASAL1, CACFD1, CASTOR3P, CPEB4, KDM5A, MAPK10, ZKSCAN8

Transcription factor: ZNF554 (zinc finger protein 554)
